# regulation of endocytic recycling

Organism: Mus musculus
Source: Gene Ontology annotations
Aspect: biological process
Evidence codes: IBA biological aspect of ancestor; IEA electronic annotation; IMP mutant phenotype; ISO sequence orthology; ISS sequence or structural similarity

Any process that modulates the frequency, rate or extent of endocytic recycling.

Genes annotated directly (6):
- Ndrg4 (N-myc downstream regulated gene 4): involved in, IMP (has input Fn1; occurs in epicardium) PMID:24048452
- Inpp5f (inositol polyphosphate-5-phosphatase F): involved in, IMP PMID:25869669; IMP (has input Itgb1) PMID:25869669; IBA; IEA; 1 more
- Popdc1 (popeye domain cAMP effector 1): involved in, IMP (has input Fn1; occurs in epicardium) PMID:24048452
- Dnajc13 (DnaJ heat shock protein family (Hsp40) member C13): involved in, ISO
- Rab11b (RAB11B, member RAS oncogene family): involved in, IMP PMID:10942597
- Sh3tc2 (SH3 domain and tetratricopeptide repeats 2): involved in, IEA; ISO

Genes annotated directly: involved in, ISS; IEA; ISO (4):
Rab11fip3, Rab11a, Atp9a, Pla2g3

Further genes annotated to more specific terms (15):
Actn2 Akap5 Aldh7a1 Arhgap1 Arhgap44 Arhgap8 Commd1 Ehd1 Ehd2 Eipr1 Gripap1 Mtmr4 Pla2g4e Sorl1 Zdhhc2

Identifier: GO:2001135
Parent terms: is a regulation of intracellular transport; is a regulation of vesicle-mediated transport
Regulates: regulates endocytic recycling
Child terms with annotated genes: regulation of endosome to plasma membrane protein transport (6); negative regulation of endocytic recycling (4); positive regulation of endocytic recycling (9)
